# nucleosome assembly

Organism: Homo sapiens
Source: Harmonizome dataset GO Biological Process Annotations 2025
Set type: biological process
Association: gene-biological process associations from curated gene annotations
Measurement: association by literature curation

The aggregation, arrangement and bonding together of a nucleosome, the beadlike structural units of eukaryotic chromatin composed of histones and DNA. (Gene Ontology, GO_0006334)

Genes (57):
ANP32B ASF1A ASF1B ATAD2 ATAD2B ATRX BAZ1A BRD2 CABIN1 CHAF1A CHAF1B CHRAC1 DAXX DNAJC9 GRWD1 H2AB1 H2AB2 H2AX H2BC1 H2BC11 H2BC13 H2BC14 H2BC15 H2BC17 H2BC21
H2BC3 H2BC4 H2BC9 H3-3B H3-4 H3C13 H3C7 H4C15 H4C7 HAT1 HIRA HMGB2 KAT6B MACROH2A1 NAA60 NAP1L1 NAP1L2 NAP1L3 NAP1L4 NASP NPM1 PADI4 POLE3 RBBP4 RSF1
SART3 SMARCA5 SOX9 SPTY2D1 SSRP1 SUPT16H UBN1

Link: http://amigo.geneontology.org/amigo/term/GO:0006334
